Relations of Homo sapiens APOBEC3F in curated interaction databases, through Pathway Commons

APOBEC3F interacts with ABT1 (BioGRID) [PMID 33961781]; ACD (IntAct/BioGRID) [PMID 21044950]; AHCY (IntAct) [PMID 28877994]; APOBEC3D (IntAct/BioGRID) [PMID 28514442, 33961781]; APOBEC3G (IntAct/DIP/HPRD) [PMID 15152192]; ARIH2 (BioGRID) [PMID 31253590]; BMI1 (IntAct/BioGRID) [PMID 24457600, 34316702]; CBX6 (BioGRID) [PMID 33961781]; CCNF (BioGRID) [PMID 36114006]; CGAS (BioGRID) [PMID 30471916]; CLK3 (BioGRID) [PMID 33961781]; COQ4 (BioGRID) [PMID 33961781]; CTTN (IntAct) [PMID 28877994]; DCAF4 (BioGRID) [PMID 37689310]; DGCR8 (BioGRID) [PMID 33961781]; DND1 (BioGRID) [PMID 33961781]; ECH1 (IntAct) [PMID 29426014]; ELAVL2 (IntAct/BioGRID) [PMID 28514442, 33961781]; GSPT2 (BioGRID) [PMID 33961781]; H1-1 (BioGRID) [PMID 33961781]; H2AB2 (BioGRID) [PMID 33961781]; H2AB3 (BioGRID) [PMID 33961781]; H2AC11 (BioGRID) [PMID 33961781]; H2AC13 (BioGRID) [PMID 33961781]; H2AC15 (BioGRID) [PMID 33961781].
APOBEC3F interacts with H2AC16 (BioGRID) [PMID 33961781]; H2AC17 (BioGRID) [PMID 33961781]; HNRNPC (BioGRID) [PMID 33961781]; HNRNPU (BioGRID) [PMID 33961781]; ILF2 (BioGRID) [PMID 33961781]; KIF20A (BioGRID) [PMID 31586073]; LARP4B (BioGRID) [PMID 33961781]; LIN28A (BioGRID) [PMID 33961781]; LYAR (BioGRID) [PMID 33961781]; MYBBP1A (BioGRID) [PMID 33961781]; NAPA (IntAct) [PMID 28877994]; NAPG (IntAct) [PMID 28877994]; NEIL1 (BioGRID) [PMID 33961781]; NUP42 (BioGRID) [PMID 33961781]; PABPC5 (BioGRID) [PMID 33961781]; PAIP1 (BioGRID) [PMID 33961781]; PHGDH (IntAct) [PMID 28877994]; PLEKHA4 (BioGRID) [PMID 31091453]; PLEKHA7 (IntAct) [PMID 28877994]; PRKD1 (IntAct/BioGRID) [PMID 31980649]; PRKRA (BioGRID) [PMID 33961781]; PRR3 (BioGRID) [PMID 33961781]; PURG (BioGRID) [PMID 33961781]; RAF1 (BioGRID) [PMID 36244648]; RALY (BioGRID) [PMID 33961781].
APOBEC3F interacts with RBFOX2 (BioGRID) [PMID 33961781]; RBM47 (BioGRID) [PMID 33961781]; RBMS2 (BioGRID) [PMID 33961781]; RBMS3 (BioGRID) [PMID 33961781]; RNF7 (BioGRID) [PMID 31253590]; RNPS1 (BioGRID) [PMID 33961781]; RPL19 (BioGRID) [PMID 33961781]; RPL31 (BioGRID) [PMID 33961781]; RPL35 (BioGRID) [PMID 33961781]; RPL7A (BioGRID) [PMID 33961781]; RPN1 (IntAct) [PMID 28877994]; RPRD1B (IntAct) [PMID 28877994]; RPS16 (BioGRID) [PMID 33961781]; RPS6 (BioGRID) [PMID 33961781]; RPSA (IntAct) [PMID 28877994]; RRBP1 (IntAct) [PMID 28877994]; RSPRY1 (IntAct) [PMID 28877994]; RTP3 (BioGRID) [PMID 33961781]; SAFB (IntAct) [PMID 28877994]; SDC4 (IntAct) [PMID 28877994]; SEC13 (IntAct) [PMID 28877994]; SEC23A (IntAct) [PMID 28877994]; SEC23B (IntAct) [PMID 28877994]; SEC24C (IntAct) [PMID 28877994]; SEH1L (IntAct) [PMID 28877994].
APOBEC3F interacts with SEMA7A (IntAct) [PMID 28877994]; SEPHS1 (IntAct) [PMID 28877994]; SEPTIN2 (IntAct) [PMID 28877994]; SEPTIN7 (IntAct) [PMID 28877994]; SERPINH1 (IntAct) [PMID 28877994]; SET (IntAct) [PMID 28877994]; SETD1A (IntAct) [PMID 28877994]; SF1 (IntAct) [PMID 28877994]; SFPQ (IntAct) [PMID 28877994]; SGF29 (IntAct) [PMID 28877994]; SGTA (IntAct) [PMID 28877994]; SH3GL1 (IntAct) [PMID 28877994]; SH3KBP1 (IntAct) [PMID 28877994]; SHKBP1 (IntAct) [PMID 28877994]; SIPA1L3 (IntAct) [PMID 28877994]; SLBP (IntAct) [PMID 28877994]; SMN1 (IntAct) [PMID 28877994]; SMN2 (IntAct) [PMID 28877994]; SMTN (IntAct) [PMID 28877994]; SNRNP70 (IntAct/BioGRID) [PMID 28877994, 29802200, 33961781]; SNRPC (BioGRID) [PMID 33961781]; SNW1 (IntAct) [PMID 28877994]; SNX9 (IntAct) [PMID 28877994]; SORBS1 (IntAct) [PMID 28877994]; SORBS2 (IntAct) [PMID 28877994].
APOBEC3F interacts with SPINT1 (IntAct) [PMID 28877994]; SPTAN1 (IntAct) [PMID 28877994]; SPTBN1 (IntAct) [PMID 28877994]; SQSTM1 (IntAct) [PMID 28877994]; SRC (IntAct) [PMID 28877994]; SRRM2 (IntAct) [PMID 28877994]; SRRT (IntAct) [PMID 28877994]; SRSF4 (BioGRID) [PMID 33961781]; SRSF5 (BioGRID) [PMID 33961781]; SRSF6 (BioGRID) [PMID 33961781]; SRSF7 (BioGRID) [PMID 33961781]; SSR1 (IntAct) [PMID 28877994]; STOML2 (IntAct) [PMID 28877994]; STON2 (IntAct) [PMID 28877994]; TINF2 (IntAct/BioGRID) [PMID 21044950]; TRA2A (IntAct/BioGRID) [PMID 26186194, 28514442]; VHL (BioGRID) [PMID 34004371]; VIRMA (BioGRID) [PMID 29507755]; YBX1 (BioGRID) [PMID 33961781]; ZC3H18 (IntAct/BioGRID) [PMID 28514442, 33961781]; ZC3H3 (BioGRID) [PMID 33961781]; ZNF346 (BioGRID) [PMID 33961781]; ZNF574 (BioGRID) [PMID 33961781]; ZNF71 (BioGRID) [PMID 33961781].